CHK2
Homo sapiens, Harmonizome dataset Kinase Library Serine Threonine Kinome Atlas

checkpoint kinase 2. In response to DNA damage and replication blocks, cell cycle progression is halted through the control of critical cell cycle regulators. The protein encoded by this gene is a cell cycle checkpoint regulator and putative tumor suppressor. It contains a forkhead-associated protein interaction domain essential for activation in response to DNA damage and is rapidly phosphorylated in response to replication blocks and DNA damage. When activated, the encoded protein is known to inhibit CDC25C phosphatase, preventing entry into mitosis, and has been shown to stabilize the tumor suppressor protein p53, leading to cell cycle arrest in G1. In addition, this protein interacts with and phosphorylates BRCA1, allowing BRCA1 to restore survival after DNA damage. Mutations in this gene have been linked with Li-Fraumeni syndrome, a highly penetrant familial cancer phenotype usually associated with inherited mutations in TP53. Also, mutations in this gene are thought to confer a predisposition to sarcomas, breast cancer, and brain tumors. This nuclear protein is a member of the CDS1 subfamily of serine/threonine protein kinases. Several transcript variants encoding different isoforms have been found for this gene. [provided by RefSeq, Apr 2012] (NCBI Entrez Gene Database, 11200)

Set type: kinase
Association: substrate-kinase associations from high-thorughput phosphoproteomics data
Measurement: protein phosphorylation by PSPA

Genes (100):
CDK13, ARHGEF17, NCOR1, OSBPL5, RIPOR2, CABLES1, CASP9, RUNDC3A, TNNI3, SON, NECTIN4, MYD88, TRPV1, TRA2A, CDK16, CDK17, TBC1D4, DDX20, SPEG, UBE2O, LEMD2, CDKN1B, GANAB, ATF1, EPS8L1,
PRICKLE3, PHLPP2, RPL15, MYOF, RASAL3, ATP2B1, DLC1, MTMR10, IQGAP3, TBC1D1, APOBEC3G, S1PR1, DEPDC5, MEX3C, EMSY, EGFR, WDR81, BAHD1, GCLM, SOX9, PLEKHG3, SRSF2, PIGB, AKAP5, APOBEC3B,
PHACTR4, RARA, KNL1, GRK7, DAPK3, MAP3K11, RARG, GABRB3, CDR2L, SRRM2, ARHGAP23, MIDEAS, ANKRD33B, CHERP, PHACTR2, PTPN12, PTPN14, LPAR1, NHSL3, CEP128, NUMBL, PDE7A, ABCB1, CDCA2, KCNK9,
MORC3, WNK4, SUCO, FXYD1, TWIST1, PFKFB3, PFKFB2, DCLRE1C, ARHGEF26, CREB1, LARP4B, NUMB, MAP4K1, PPP1R3D, REV3L, CLK2, INCENP, NHS, NCAPH, TRPM2, LIMK2, DGAT1, KCNH2, PPP1R3G, RASSF1
